Gene list: Cystadenoma
Species: Homo sapiens
Database: Harmonizome dataset DISEASES Text-mining Gene-Disease Association Evidence Scores 2025
Description: An adenoma that is a cystic. (Human Disease Ontology, DOID_2634)
Set type: disease
Association: gene-disease associations from automated text-mining of biomedical literature
Measurement: association by text-mining

Genes (217):
CEACAM5 KRT7 KRT20 PAX8 CALB2 KRAS CDX2 TP53 AFP TSC2 VHL MUC1 MUC5AC MUC2 BRAF MUC6 ELOC PGR BRCA1 CHGA CDKN2A WT1 SYP KRT19 MME
ESR1 GNAS CUL2 ARID1A CTNNB1 ELOB BRCA2 TSC1 PTEN MUC16 RNF43 PIK3CA AMH MTOR ERBB2 EPAS1 SMAD4 ENO2 REG4 PAX2 CD34 AKT1 KIT SATB2 CDH1
FOXL2 KRT5 TGFA ANO1 RHEB AMACR KRT8 HIF1A EGFR KLK3 PECAM1 CRTC1 SDHD CCND1 RBX1 FLCN SST WFDC2 CTRB2 NF1 MYC CA9 CTRB1 ESS2 PXDNL
MUC4 PXDN TMEM127 NCAM1 KRT18 ALB SDHAF2 SLC2A1 NKX2-1 GATA3 NRAS JCAD BRK1 MEN1 PCNA GAST SDHB MLH1 TG GPT FH PIK3CG PIK3CB GNRH1 SDHA
PIK3CD RASSF1 HNF1B STK11 EGF MSLN NAPSA RPS6KB1 EPO CRP FNIP2 TGFB1 INS TCHP ACTB EPCAM BCL2 CLDN18 EIF5A2 HRAS CD99L2 CD99 FSHR GAPDH C2CD4D
MSH2 REG3A SERPINA3 KRT14 SDHC BIRC5 EIF4EBP1 RASA1 FSCN1 EIF5B GPC3 SERPINA1 RET AR MDM2 CHEK2 VEGFD PALB2 PPP2R1A ATM MMP9 MSH6 RPS6 CD44 TFE3
PNMT RPTOR EGLN1 MAX ARNT CDH16 VHLL MMP2 ALPP PLAG1 PMS2 RPS6KB2 GCG DIRAS3 FN1 TERT CYP19A1 PARP1 FNIP1 IGF2 CD68 PRSS1 PLAU CDH2 BARD1
SERPINB5 ACSBG1 PBRM1 EVA1A FLT4 RSRP1 GPT2 SOX10 SPINK1 CLDN4 CDK4 EGLN2 TBC1D7 SETD2 PIP CDH17 RBM6 NKX3-1 RSF1 NOTCH3 HOXA9 ESRRB SRY HGF IL6
ZNF419 EGLN3 DICER1 RMI2 PEX19 KDR SERPINB2 PBOV1 CDK12 SRC CDH13 RAD51C STAT3 NF2 MET RICTOR RAD51D
